Organism: Homo sapiens
Source: Harmonizome dataset GWASdb SNP-Phenotype Associations
Set type: phenotype
Association: gene-phenotype associations by manual GWAS curation
Measurement: genetic association by data aggregation from genome-wide association and other genetic association studies

Genes (593):
HLA-DRA, ACKR1, GGT1, WNT16, IL23R, WLS, CCDC170, LUC7L, STAT4, TSBP1, LPP, SLC22A12, NRXN2, CCND3, FAM3C, LRP5, ATG16L1, NOTCH4, CPED1, TMPRSS6, HROB, SLC2A9, TNXB, FUBP3, BLTP1,
ABO, G6PD, SP7, JAG1, SH2B3, SMG6, OTUD3, AXIN1, ATXN2, MPP7, ITGAM, ERBB3, HLA-DPA1, MARK3, HFE, HOXC4, BAG6, RPS6KA5, TAP2, IDUA, DNM3, LIPC, MCCD1, CARINH, RCL1,
PSMD3, TNFRSF11B, HLA-F-AS1, ABCG2, EHMT2, CLEC16A, HLA-DMB, C2, NAA25, ALPL, NME8, CD58, NKX2-3, ETS1, PNPLA3, GP1BA, MARCHF8, CTSH, LEKR1, HLA-DQA2, HLA-DQB2, HLA-DRB4, IL13, EVI5, TAGAP,
ZGPAT, IP6K3, GCKR, CFB, DCDC1, GPLD1, TNFRSF1A, TRAF1, THPO, MAPT, TNFSF14, ESR1, AHI1, TNFSF11, GPATCH1, TNPO3, LACC1, BTNL2, PRKAG2, PUS10, TNIP1, HLA-DQA1, SLC14A2, PDXDC1, TNFAIP3,
GSDMB, TNFRSF13B, THRB, CEP43, USF3, MST1, MMEL1, TIMM23, ALDH2, CPN1, TMEM263, BACH2, DOCK7, FMN2, ANKRD55, CD86, SIRPG, HBA1, DENND4A, IL2RA, TMEM79, HLA-DMA, CCR6, CD69, IFIH1,
CSTA, FERRY3, PRKD2, BRAP, CYP24A1, ABCF2, SAMM50, METTL1, CDSN, MEF2C, CRHR1, UBE2L3, PSORS1C1, POU5F1, CTLA4, STK24, WDR72, ADAMTS18, SPTBN1, HDAC5, CDK6, STAT3, CBLB, SP140, PTPN2,
TNFSF15, TERT, XPO7, RPS11, TCF19, KIF1B, SLC30A7, LRP2, PRKCE, BANK1, TYMP, CCDC162P, RNF5, BRD2, NCOA5, MIMS1, SPRED2, RGS14, PPT2, CDKAL1, ZMIZ1, STAT2, LOC100506459, ITLN1, JAZF1,
ATXN2L, HORMAD2, AGAP2, INAVA, SBNO2, TFR2, CETP, DHX16, ICOSLG, AGER, XKR9, RSPH14, MALT1, TIMMDC1, CD247, CD6, IGF2, PHRF1, BAZ1B, DKKL1, ZNF767P, MAPK1, SKAP2, ICOS, RNASEL,
ENPP3, HLA-DPB1, PXK, PLEK, PVT1, ARHGAP31, CD40, MMP26, ITGA4, CLECL1, SPATA2, MERTK, MPV17L2, CD226, CKAP5, FARP1, IBSP, C6orf15, GALP, ADAD1, UBASH3A, SLC15A2, IL7R, CIMAP1B, BATF,
LOC100133286, CTNNBL1, NCAPH2, TGFBR3, LOC100507377, CTNNA3, MLANA, ZFP90, LOC100506047, SLC44A4, EPO, MMP25, IL17REL, MACIR, FAM107A, IL21R, PTK7, LRP4, HLA-F, RPS6KB1, RBMS3, CNTNAP2, GRB10, RERE, KCNMA1,
MANBA, ZBTB46, SOX5, ETFB, PRRC2A, TBC1D1, SHISAL1, NUFIP1, HSPA1L, GPALPP1, WHR1, SLC2A11, EPS15L1, MGAT5, RSPO2, SKIC2, RYR3, CDK5RAP2, HCG22, HACE1, PRKRA, NSRP1, PDZRN4, COL11A1, FAM234A,
SPEF2, LOC100294145, ZNF789, RORA, NELFE, SAE1, GLIS3, TIAM2, AK5, SUMF1, ST6GALNAC3, LINC00303, MSH5, MPHOSPH9, TMEM39A, MYNN, SNHG28, KCNAB2, CLSTN2, SDK1, LYN, ADAMTS17, ZNF667, SARNP, ANK3,
PCDH7, SYK, PDE7B, OSMR, MVB12A, KIF21B, PVR, GPC5, VAV2, ARHGEF10, ZNF433, CCDC146, SLC38A7, ADAM19, SP100, FRMD4A, NTRK3, ABCA1, SOAT1, ESRRG, TRIM31, IPO8, AFF3, SLC26A5, CATSPERB,
AUH, FOXK1, PIK3CB, KANK1, NRG1, MUCL3, CAMKMT, NDFIP1, CSMD1, LINC01551, ASAP1, DNAJB11, LSM4, SLC39A11, MSH2, ME2, APOC1, STK32B, SERPINE2, RBFOX1, FLJ46010, RAPGEF5, FCRL3, RREB1, RPL5,
RELN, FHIT, RPGRIP1L, IFT80, NRXN1, GABRG3, CNTN6, DLGAP1, MOG, SVEP1, ATP10B, FREM1, CTDSPL, PLCL2, C1GALT1, ALPK2, TRIM2, CHST12, NLRP11, EGFL6, FMNL2, CARMIL1, BTBD10, SLC24A3, PDSS1,
KCNK12, ATP8A2, TIAM1, GOLGB1, ARID5B, ATP10A, OTOGL, TOGARAM2, PCSK5, TLL1, ABCA13, ARHGEF18, OSBP2, FLT1, NMT1, CLVS1, CCM2, MET, YWHAG, AXDND1, OPCML, TG, DTWD2, DCAKD, FAM13A,
NALF1, EXOC4, FYB1, KPNB1, SPATA2L, NCKAP5, IL12A, LOC100506023, GPR75-ASB3, TM7SF2, ECI2, CPN2, GABRR2, TRRAP, C8orf34, TPM4, POPDC3, VTI1A, SAMD12, POU2F3, WIPF1, ZAN, PCAT4, SLC28A1, DDX39B,
HSDL1, IMMP2L, ETV6, CDH18, DYSF, DIPK1A, ELMO1, ERBB4, PHACTR2, HS6ST3, TRIM10, HDAC9, WWP2, SDCBP2, NXN, TBC1D4, CLDN14, RNF213, PARD3B, TNKS, SMAD3, EFNA5, APBB1IP, MCTP2, CNDP2,
GRM7, DGKQ, DPPA2, PKIA, HEMK1, CCHCR1, MAML3, CYFIP1, GATC, NKAIN2, ALDH1A2, EVA1A, HSD17B2, CD300A, ZNF423, NSD1, CASK, COL27A1, SLIT3, NPHS2, DENND1A, ERG, LRRC4C, PSORS1C2, ANKRD26P3,
GRIK1, GALNT17, CTNND2, STX8, E2F5, MAGEB10, TNP2, TRAPPC9, LOC388210, CACNA2D1, CPVL, MUC22, PTCHD1-AS, CPE, KSR2, ARHGEF12, CADM2, MUC21, SYN3, ZBTB20, CRACD, CPNE4, PDE4D, AACS, RIN2,
BABAM2, ARHGEF3, TRIM26, ASB3, APOM, DNAAF4, A2ML1, ESPL1, MYB, PLXNA2, ROBO2, IL6, NCF4, EPHA6, SFSWAP, LOC158435, SLC17A3, RPS6KA1, ARHGAP17, PPP3CA, ZFP69, IL7, RAB3B, HNRNPLL, RRP1B,
ALK, ARMC9, GFI1, AGBL1, KDM4C, TSPAN16, IRAK2, GRIK4, GIMAP1-GIMAP5, DSCAML1, NOL10, TENM4, CENPM, AGPAT1, CHODL, NPAS3, TFRC, C1QB, SUSD3, DOCK2, SORBS2, CADPS2, FBXO32, USP8, HPGDS,
LRRK1, SPTA1, UNC5B, PTGER3, CTNNA2, ICAM3, CNTN4, AAAS, PDZD2, CDH11, TTYH2, IL12RB2, HAPLN1, COL25A1, PAK5, TAFA1, MXD1, HDGFL3, DIAPH1, CYB5B, LOC440600, KLRB1, DSCAM, STK39, ALDH7A1,
FTCDNL1, COL4A2, RAP1A, MECOM, NRCAM, TBC1D8, AKAP6, OSBPL1A, SOX6, DOK6, TNR, MCM8, PIGZ, WDFY4, TBC1D22A, EEF1DP3, LIN28B, LRP1B

Gene set: abnormality of bone mineral density
This term applies to all changes in bone mineral density which (depending on severity) can be seen on x-rays as a change in density and or structure of the bone. Changes may affect all bones of the organism, just certain bones or only parts of bones and include decreased mineralisation as may be seen in osteoporosis or increased mineralisation and or ossification as in osteopetrosis, exostoses or any kind of atopic calicfications of different origin and distribution. The overall amount of mineralization of the bone-organ can be measured as the amount of matter per cubic centimeter of bones, usually measured by densitometry of the lumbar spine or hip. The measurements are usually reported as g/cm3 or as a Z-score (the number of standard deviations above or below the mean for the patient's age and sex). Note that measurement with this method does not reflect local changes in other bones, and as such might not be correct with regard the hole bone-organ. (Human Phenotype Ontology, HP_0004348)
Link: http://jjwanglab.org/gwasdb/gwasdb2/gwasdb2/go_trait/HP:0004348
